Thickening of glomerular capillary wall
Homo sapiens, Human Phenotype Ontology gene annotations

Widening of the wall of capillary blood vessels in the glomerulus. This feature may be produced by deposits and other changes affecting either subepithelial and subendothelial regions or the glomerular basement membrane itself.

Identifier: HP:0025005
Parent terms: is a Abnormal glomerular capillary morphology

Genes with this phenotype in their diseases (1):
- CFHR5 (complement factor H related 5): C3 glomerulonephritis (OMIM:614809, 8/9)
